Organism: Gallus gallus
Source: Gene Ontology annotations
Aspect: biological process
Evidence codes: IBA biological aspect of ancestor; IEA electronic annotation; ISS sequence or structural similarity

Genes annotated directly (3):
- TYW3 (tRNA-yW synthesizing protein 3 homolog): involved in, IBA
- TYW5 (tRNA-yW synthesizing protein 5): involved in, IBA; IEA; ISS
- TYW1 (tRNA-yW synthesizing protein 1 homolog): involved in, IBA

GO term: wybutosine biosynthetic process
The chemical reactions and pathways resulting in the formation of wybutosine, 3H-imidazo[1,2-alpha]purine-7-butanoic acid, 4,9-dihydro- alpha-[(methoxycarbonyl)amino]- 4,6-dimethyl-9-oxo- 3-beta-D-ribofuranosyl methyl ester, a modified nucleoside found in some tRNA molecules.
Identifier: GO:0031591
Synonyms: yW biosynthesis; yW biosynthetic process
Parent terms: is a tRNA modification; is a glycosyl compound biosynthetic process
